umbilical cord blood
Homo sapiens, Harmonizome dataset TISSUES Curated Tissue Protein Expression Evidence Scores

Blood from the umbilical cord of a newborn baby. This blood contains high concentrations of stem cells. (BRENDA Tissue and Enzyme Source Ontology, BTO_0004053)

Set type: tissue
Association: protein-tissue associations by integrating evidence from manual literature curation
Measurement: association by literature curation

Genes (341):
VNN1, RPL26L1, DYNLRB1, MARCHF2, OTUB1, GSTK1, ARL6IP5, ATRAID, FARSB, NDUFB1, GPHRA, LIPA, GCDH, MRPS23, LAT2, HACL1, ARF6, TRAPPC4, RAB23, TMEM59, CD300A, FLOT1, NUDT5, CD300LF, PSMA7,
CARD8, DCAF13, NCF2, NDUFA3, RFXANK, CCND3, FOXP1, HBA1, SON, HAVCR2, HACD3, TYROBP, GSKIP, GOLGA7, ZNF326, ZC3H7A, TECR, SAE1, ZNF385A, SDR42E1, ATP5MF, CYLD, BAZ1A, MSRB1, MRPL32,
ZMYM5, RTN4, MMADHC, SF3A2, TMEM138, NDUFS5, GNG5, NDUFA7, DDX27, SIRPB2, VPS26A, POLR1C, GFI1B, UNC50, RABGAP1, FLVCR2, LAMTOR2, MED11, SRRM2, TMEM69, MRPL33, SPAG7, CXXC5, FYB1, PAIP2,
DPH5, ZCCHC7, TMEM258, INIP, CLDND1, MTM1, RPL36, POP5, CLEC7A, VTA1, SIGLEC15, C1GALT1C1, ORMDL1, BABAM1, NOP16, BRF2, SSU72, PNRC2, NSFL1C, CTBP2, SMIM24, TRAPPC2L, MRPL42, ALG5, BTK,
TRAT1, MRPS17, RBM22, SPCS1, MTRES1, STXBP6, CNOT2, ZC3H15, ABCB7, ALAS2, ZNF713, CIAO2B, UQCR10, SARAF, SLMAP, ATP5MG, NSMCE1, PMPCB, SCAMP1, EIF6, IMPA1, ZNF254, NDUFC2, SARNP, CKLF,
COA3, SCFD1, STX5, MPC1, TRIAP1, MKRN2, MED4, ZNF571, PPA2, VAMP5, MRPL48, THYN1, TMEM106A, NUCB1, EIF4E2, SUPV3L1, MRPS24, MRPL37, UBE2J1, AHCY, MRPL18, VPS4B, SWAP70, LTAP1, TMEM230,
HBA2, USP39, NDUFB9, TMEM14C, ZNF706, PRKD2, LTN1, AATF, IPO9, IFT25, CHMP5, OSER1, ATP6V1G1, GOSR1, HUWE1, EIF3L, SLC60A2, CFAP263, NDUFB6, AOAH, TESPA1, GINS2, CTDSPL2, ANAPC11, MACROH2A1,
EEF1E1, TIMM21, ATP5PD, KLF12, CNPY3, ANAPC15, TIMM17B, PSMC4, TBC1D7, TRMT112, NDUFB2, SEC61G, SEC22B, STAC, RCL1, NOP58, ING3, RTCB, PRPF40A, JKAMP, CCRL2, DAPP1, SUCNR1, PPP1R15A, NHP2,
PPIF, RRP36, NACA, FZD5, FXYD5, PTPN6, MRPL38, METTL2A, CNIH1, SLC2A5, HRH4, MS4A7, NACA3P, OSTC, FUT7, ZNF581, RARG, ZC3HC1, PRKAA1, AASDH, SERF2, DCPS, RPRD2, SELENOK, COX16,
MTCH2, BZW2, COQ9, TBCK, LYPLA1, GPHRB, MTERF4, TRNT1, TRAPPC6A, ZCCHC17, PLA2G2D, MMP9, ELP5, CCT5, JTB, OSTM1, CCDC167, STOML2, GATB, ADGRE1, MRPL27, CD84, CCDC59, E2F6, ITM2A,
NLRP3, HIKESHI, FMC1, ZDHHC17, PGS1, MYD88, PGD, POMP, UXT, SETD2, SDCCAG8, SLC7A7, CNIH4, AFF4, P2RX7, NDUFA2, COPZ1, LUC7L2, ENO1, AASDHPPT, CYP27A1, TBCA, CHMP4A, TMEM9, TFIP11,
ARHGAP25, AUP1, MRPL22, NIPSNAP3A, PPHLN1, MTFP1, AHSP, DDOST, EIF3K, ASF1A, CDK5RAP1, EVI2B, AMZ2, GMFG, PARP9, TMEM216, FUCA1, KLHDC3, UFC1, MRPL51, NDUFC1, PIGY, C2orf15, PTAFR, EMC4,
AHSA1, VDAC3, RANGRF, VOPP1, FARS2, NDUFB8, SCIMP, HYPK, MORF4, PPBP, DDAH2, MPDU1, NIP7, PNISR, DNAJC8, MRPS7, UBE2E3, BTD, HIGD1A, NELFCD, GPSM3, CD68, RNF181, PIGP, NDUFAF4,
NDUFB10, PDZD11, TRMO, RBM8A, PFDN2, ERG28, ATP5MJ, MRPS28, SMC3, RAN, APOM, ORMDL2, MRPS18B, MAGOH, NT5C3A, IL12RB1
